# corneal endothelial dystrophy

Organism: Rattus norvegicus
Source: Rat Genome Database disease ontology annotations
Evidence codes: ISO sequence orthology

A corneal dystrophy that affects the corneal endothelium and/or the descemet membrane.

Genes annotated directly (1):
- Slc4a11 (solute carrier family 4 member 11): ISO from ClinVar PMID:16767101

Further genes annotated to more specific terms (9):
- Cdkn1a (cyclin-dependent kinase inhibitor 1A)
- Col8a2 (collagen type VIII alpha 2 chain)
- Tcf4 (transcription factor 4)
- C3 (complement C3)
- Zeb1 (zinc finger E-box binding homeobox 1)
- Clu (clusterin)
- Prdx3 (peroxiredoxin 3)
- Loxhd1 (lipoxygenase homology PLAT domains 1)
- Agbl1 (AGBL carboxypeptidase 1)

Identifier: DOID:0060443
Synonyms: dystrophy of corneal endothelium; endothelial dystrophy
Parent terms: is a corneal dystrophy
Child terms with annotated genes: congenital hereditary endothelial dystrophy of cornea (1); Fuchs' endothelial dystrophy (9); CORNEAL DYSTROPHY, PUNCTIFORM AND POLYCHROMATIC PRE-DESCEMET (1)
